Gene set: MP_ABNORMAL_BRAIN_VENTRICULAR_SYSTEM_MORPHOLOGY
Species: Mus musculus
Database: MSigDB 2026.2.Mm, Mammalian Phenotype Ontology
Description: any structural anomaly of the brain ventricles, their associated choroid plexuses or the intercommunicating channels that connect the ventricular system
Exact source: MP:0002200

Members (403):
Tmco1, Nosip, Asns, Flvcr2, Suz12, Cfap45, Bex3, Prdm16, Kif7, Napa, Rb1, Ift172, Dnai1, Cfap206, Tmem138, Thap1, Dnah5, Fgf15, Pros1, Ptpn20, Trappc9, Bloc1s2, L1cam, Ak9, Igf2bp1,
Kidins220, Ccdc39, Stk36, Dnaaf5, Mdm4, Bbs1, Nherf1, Tmed10, Pigu, Wasf2, Celsr2, Cfap70, Phip, Zic5, Mns1, Mtf2, Col4a1, Foxj1, Ppil6, Lrp2, Kif2a, Fes, Dnaaf11, Atf2, Prmt3,
Dnai3, Tgif1, Nrdc, Tmem67, Add1, Dlg5, Hydin, Tpbg, Pdcd6ip, Colec12, Arhgap35, Dhcr7, Mpv17l2, Ulk4, Tal2, Dscam, Prickle1, Kdm2b, Aga, Gli3, Golga1, Gdf7, Atp6ap1, B4galt2, Lmx1a,
Socs7, Pkd1, Mboat7, Sec23a, Atxn1, Lrrc56, Zdhhc3, Gas8, Dag1, Ank2, Rabgap1, Dnmt3a, Rps7, Cnpy4, Lrrc4b, Nme7, Lpo, Hsf2, Tet1, Lrp8, Chmp1a, Sdccag8, Pole4, Bbs5, Thap11,
Apaf1, Adamts3, Cp, Asah1, Odad3, Kctd13, Spag6l, Ppm1l, Lipa, Slx4, Tuba1a, Fzd3, Slc17a6, Foxc1, Pafah1b1, Htt, Nrp2, Ccdc88c, Gli2, Eml1, Bbs7, Arid1b, Otx1, Kif6, Smarcb1,
Fgfrl1, Gtf2ird1, Bola2, Tead1, Llgl1, Ncoa1, Adgra2, Cfap52, Luzp1, Dnaaf4, Id4, Marcksl1, Arl5c, Wasf1, B3glct, Mvp, Adamts20, Zic2, Gas2l2, Rpgrip1l, Nfix, Trp53bp2, Celsr1, Eif4h, Npas3,
Aspm, Tmem63c, Jhy, Wnt1, Spef2, Vax1, Clip2, Pcnt, Gdpd3, Msi1, Pax2, Patz1, Cep290, Ift56, Cdk5rap2, Kptn, Gfap, Frem2, Ivl, Spast, Otp, Srgap3, B9d2, Anp32b, Zfp423,
Ncor1, Nfia, Cdk5r1, Map1b, Bbs4, Nampt, Slc29a4, Ube3b, Cdon, Arl6, Acvrl1, Katnip, Vangl2, Cfap57, Slc4a10, Opa1, Hoatz, Cabp4, Tceanc2, Marcks, Dnaaf2, Polrmt, Ccdc40, Trim67, Pcp4,
Bbs2, Pik3r2, Gdf6, Nr2f1, Mapk8ip3, Adgb, Psap, Emx2, Ncoa6, Stra6, Trabd2b, Fscn1, Cilk1, Bhlha9, Tdo2, Gnl1, Psph, Apob, Fgfr2, Hfe, Fbxw18, Mks1, Pomgnt1, Rpl31, Strada,
Scube1, Uchl5, Arfgef1, Nek1, Ak7, Arx, Mcl1, Nme5, Pomk, Fkrp, Fuz, Wdr11, Casp9, Neu1, Tinf2, Smurf2, Ncald, Cacna1c, Rfx4, Dpcd, Naa10, Myo9a, Zmynd10, Sh3pxd2a, Bicd2,
Arhgef15, Lztfl1, Fbxl3, Otx2, Phox2b, Cetn2, Psen2, Slc25a19, Spred1, Syt9, Rsph9, Cc2d2a, Wnt10b, Ap4e1, Smpd1, Kcng4, Ccdc65, Col10a1, Tubb2b, Efcab3, Psen1, Dnm2, Rala, Slc25a18, Vav2,
Smarcc1, Itgb1, Aspa, Pde11a, Odad2, Egfl8, Sox2, Arl2bp, Chl1, Kif3a, Slc1a4, Basp1, Clcn3, Atp1b2, Morc2a, Atxn1l, Nfib, Pcm1, Itgav, Cfap53, Cfap54, Rps6ka5, Dnaaf3, Msx1, Sox3,
Ccdc85c, Efhc1, Pak1ip1, Lats2, Coro1c, Ophn1, Sspo, Ccr6, Phgdh, Slc25a12, Dnali1, Prnp, Kif19a, Clxn, Tubb4b, Plxnb2, Arb2a, Col18a1, Cables1, Ttbk2, Atat1, Rps12, Ccno, Scrib, Slc39a4,
Kif27, Itgb8, Hsd17b2, Ptpn9, Hnrnph2, Chd7, Ccp110, Chn1, Lbr, Cep55, Ssr2, Vac14, Rad50, Lrrcc1, Gsx2, Dync1h1, Kdm4b, Lhx5, Trip6, Mycbp2, Mkks, Gmnc, Rnd3, Cwh43, Gldc,
Dll3, Scn8a, Drc1, Ak8, En1, Cd247, Erbb3, Gbx2, E2f5, Jam3, Pax3, Zc3h14, Il20rb, Odad4, Chsy1, Dennd1a, B4gat1, Wdfy3, Trim71, Arnt2, Pfdn1, Csf1r, Ppard, Usp18, Nr2e1,
Spag17, Notch3, Chtop, Akt3, Otc, Cfap43, Aff3, Myh10, Tsku, Tom1l2, Casp3, Arhgap5, Maz, Ninj1, Pfdn5, Tnks, Hsf1, Immt, Manba, Dmrta2, Slc7a7, Sox21, Vcl, Brd2, Sptan1,
Trp73, Mcidas, Cycs
